Rectosigmoid neoplasm
Homo sapiens, Enrichr library Rare Diseases AutoRIF ARCHS4 Predictions

Set type: genes associated with a disease
Resource: https://amp.pharm.mssm.edu/geneshot/

Genes (200):
GNB2, SUN2, FBRS, AP5B1, XAB2, CERS2, DNM2, HLA-A, ANXA11, H6PD, CCAR2, PACSIN2, MYH9, NBEAL2, RAB5C, HIRA, MYO9B, CAPZB, SLC2A2, MCL1, GNAI2, TNIP1, RAPGEF1, SQOR, ADAR,
PCK2, ANO6, POR, PPP6R1, AKT1, SMG5, XPO6, BCL3, TM9SF4, F2, HNRNPUL1, PTBP1, MGAT4B, FGL1, GRK2, SECTM1, TEP1, U2AF2, TFE3, KHNYN, SBNO2, RIPK1, PI4K2B, STAT6, INF2,
CPB2, CHMP4B, PBX2, ORM2, ELF4, TGFB1, ARAP1, LITAF, SUPT6H, FLII, MAT1A, TMEM63B, TAOK2, EFHD2, EHBP1L1, IL13RA1, PHRF1, CCDC71, CTDSP1, DCAF15, ABCC1, NR1I2, PARP10, RXRA, ABCD1,
GANAB, TMEM259, CFB, CMTR1, APH1A, TBC1D2B, GAK, TNFRSF1B, ZC3H12A, VASP, P4HB, FCGRT, SLC38A10, DIAPH1, TMBIM1, SH3BP1, NOP9, SKIC2, UNC93B1, ARHGEF11, GLUD1, TRAPPC10, PAH, UBR4, NAGLU,
NUCB1, LRP10, ACIN1, SURF4, TRIM25, IGF2R, NFKB2, ERF, ACTR2, MINK1, PICALM, TCIRG1, PLCB3, ARHGEF2, TJP2, CTSZ, ALB, SLC39A14, SELENOP, LAMP1, TAP1, KLF13, GRN, TNFRSF1A, TGOLN2,
TRAPPC14, NADK, CTDSP2, C8B, RNF19B, C8A, OGFR, LASP1, RAB35, IFNGR2, ZNF592, CANT1, FAM120A, ANAPC2, RPS6KA1, ARHGEF18, SEPTIN9, STK40, MAN2B1, CNOT1, MOGS, TYK2, UPF1, TLN1, EML3,
PNPLA6, TICAM1, ATXN2L, GLYCTK, MGAT1, SEC61A1, SLC39A7, CHPF2, ARHGAP27, TOM1, ASGR2, GATAD2A, KDM5C, GAA, ACSL1, FURIN, HDLBP, SDF4, ISY1-RAB43, EHD1, PARP4, WDR81, CPSF7, SEC16A, C1RL,
MVP, EIF4G1, ITIH1, RRBP1, ATXN7L3, CHST15, MAPKAPK2, KIAA2013, REXO1, SERPINA1, PRKCD, ERGIC1, C4A, WDR1, RELB, TNFRSF14, SP1, SZRD1, TMEM127, TPCN1, ZDHHC5, BLTP2, DHX38, ELL, USP19
